Organism: Canis lupus familiaris
Source: Gene Ontology annotations
Aspect: biological process
Evidence codes: IBA biological aspect of ancestor

Genes annotated directly (1):
- TMEM232 (transmembrane protein 232): involved in, IBA

GO term: spermatid cytoplasm removal during spermiation of flagellated sperm
The process of removing the majority of the cytoplasm and organelles from a spermatid as it develops into a mature flagellated sperm cell.
Identifier: GO:0160087
Parent terms: is a developmental process involved in reproduction; part of spermatogenesis
